Organism: Mus musculus
Source: miEAA, miRPathDB GO Biological process mature

microRNAs (4):
- mmu-miR-1960
- mmu-miR-291a-5p
- mmu-miR-291b-5p
- mmu-miR-682

microRNA set: positive regulation of protein catabolic process
